Organism: Homo sapiens
Source: GenCC gene-disease validity submissions

Genes (1):
- ALG9 (ALG9 alpha-1,2-mannosyltransferase): moderate (autosomal recessive, Ambry Genetics)

Disease: Gillessen-Kaesbach-Nishimura syndrome
Identifier: MONDO:0009890
